NTRK2
Homo sapiens, miEAA, NPInter mature

microRNAs (96):
hsa-miR-23a-3p, hsa-miR-330-3p, hsa-miR-1225-3p, hsa-miR-593-3p, hsa-miR-764, hsa-miR-1255b-5p, hsa-miR-30c-2-3p, hsa-miR-518e-3p, hsa-miR-4325, hsa-miR-520c-3p, hsa-miR-496, hsa-miR-323a-3p, hsa-miR-370-3p, hsa-miR-523-3p, hsa-miR-513a-3p, hsa-miR-876-3p, hsa-miR-4293, hsa-miR-297, hsa-miR-1206, hsa-miR-3681-3p, hsa-miR-1257, hsa-miR-326, hsa-miR-522-3p, hsa-miR-3200-3p, hsa-miR-136-3p,
hsa-miR-576-3p, hsa-miR-671-3p, hsa-miR-3167, hsa-miR-518f-3p, hsa-miR-29b-1-5p, hsa-miR-648, hsa-miR-3159, hsa-miR-151b, hsa-miR-23b-3p, hsa-miR-519a-3p, hsa-miR-3149, hsa-miR-129-2-3p, hsa-miR-583, hsa-miR-1272, hsa-miR-888-3p, hsa-miR-518d-3p, hsa-miR-508-3p, hsa-miR-1265, hsa-miR-4302, hsa-miR-1293, hsa-miR-216b-5p, hsa-miR-4273, hsa-miR-518c-3p, hsa-miR-27b-3p, hsa-miR-608,
hsa-miR-1279, hsa-miR-197-3p, hsa-miR-1183, hsa-miR-511-5p, hsa-miR-2116-3p, hsa-miR-1303, hsa-miR-548p, hsa-miR-205-3p, hsa-miR-216a-3p, hsa-miR-548c-3p, hsa-miR-3199, hsa-miR-3119, hsa-miR-200c-3p, hsa-miR-526a-5p, hsa-miR-629-3p, hsa-miR-140-3p, hsa-miR-596, hsa-miR-4282, hsa-miR-550a-3p, hsa-miR-3189-3p, hsa-miR-552-3p, hsa-miR-323b-3p, hsa-miR-488-3p, hsa-miR-1255a, hsa-miR-601,
hsa-miR-122-3p, hsa-miR-26b-3p, hsa-miR-664a-3p, hsa-miR-128-3p, hsa-miR-510-5p, hsa-miR-500a-3p, hsa-miR-519b-3p, hsa-miR-18a-3p, hsa-miR-142-3p, hsa-miR-3144-3p, hsa-miR-1226-3p, hsa-miR-519c-3p, hsa-miR-3132, hsa-miR-1914-3p, hsa-miR-4326, hsa-miR-27a-3p, hsa-miR-1269a, hsa-miR-143-3p, hsa-miR-613, hsa-miR-30c-1-3p, hsa-miR-151a-3p
